Organism: Homo sapiens
Source: Enrichr library BioPlex 2017
Set type: proteins that physically interact with the named protein or belong to its complex
Resource: http://bioplex.hms.harvard.edu/

Genes (19):
AFF4, C5orf24, CCDC120, COL20A1, DNAAF8, FAM222A, KRABD3, LMX1B, MAB21L1, MAB21L2, MAGEA1, MEIS2, PKNOX1, PLEKHA1, SRPRB, STK25, TMOD3, VWA5A, WDR4

Set: PBX2
